Organism: Xenopus tropicalis
Source: Gene Ontology annotations
Aspect: biological process
Evidence codes: IEA electronic annotation; ISS sequence or structural similarity

Genes annotated directly (2):
- slc5a5 (solute carrier family 5 member 5): acts upstream of or within, IEA
- slc5a8 (solute carrier family 5 member 8, gene 1): acts upstream of or within, ISS

GO term: iodide transport
The directed movement of iodide into, out of or within a cell, or between cells, by means of some agent such as a transporter or pore.
Identifier: GO:0015705
Parent terms: is a monoatomic anion transport; is a inorganic anion transport
Child terms with annotated genes: iodide transmembrane transport (1)
